# Pituitary growth hormone cell adenoma

Organism: Homo sapiens
Source: DisGeNET, all sources
Class: Neoplastic Process

Score 0.1 to 0.3 (8):
- CDKN1A (cyclin dependent kinase inhibitor 1A)
- CDKN1B (cyclin dependent kinase inhibitor 1B)
- CDKN2B (cyclin dependent kinase inhibitor 2B)
- CDKN2C (cyclin dependent kinase inhibitor 2C)
- MEN1 (menin 1)
- PRKAR1A (protein kinase cAMP-dependent type I regulatory subunit alpha)
- AIP (AHR interacting HSP90 co-chaperone)
- GPR101 (G protein-coupled receptor 101)

UMLS: C4018860
